Organism: Mus musculus
Source: Alliance of Genome Resources disease annotations
Evidence codes: IEA electronic annotation

Associated genes (1):
- Wdr11 (WD repeat domain 11): implicated via orthology, IEA based on WDR11 (Hsa)

Disease: hypogonadotropic hypogonadism 14 with or without anosmia
A hypogonadotropic hypogonadism that has material basis in heterozygous mutation in the WDR11 gene on chromosome 10q26.
Identifier: DOID:0090087
Synonyms: HH14
Parent terms: is a autosomal dominant disease; is a hypogonadotropic hypogonadism; is a Olfaction Disorders
